Gene set: NCIH1650 LUNG
Species: Homo sapiens
Database: Enrichr library Cancer Cell Line Encyclopedia
Set type: genes highly expressed in a cancer cell line relative to other lines
Resource: https://portals.broadinstitute.org/ccle/home

Genes (60):
BBOX1 CHST6 KLHL34 PPP1R1C ANKRD2 A2ML1 KCNS1 LOC100507575 GAN SPINK6 BMP5 LY6D CNNM1 KCNB1 CMTM1 ATMIN C1QTNF6 CAPN14 RASIP1 FLVCR2 TINCR DMPK MUC15 AP1G1 LOC541472
FBXO2 CAPS TNNC1 PLIN4 KLK5 ERICH5 ROR2 MFAP3L PHLPP2 SULT2B1 ZFP42 DGCR5 IVL UPK3B CASP14 KANK4 CCK PP14571 AAK1 ALPP SLC27A6 NCCRP1 SYCE1 SULT1E1 ABHD8
CCR3 IFNL1 TENT5B SUN3 PLCXD3 SLC1A6 FBXO27 LOC100131138 SHISA9 BBS9
